microRNA set: regulation of RNA polymerase II transcription preinitiation complex assembly (GO:0045898)
Species: Mus musculus
Database: miEAA, GO Annotations indirect mature

microRNAs (1):
mmu-miR-7b-5p
